Organism: Caenorhabditis elegans
Source: WormEnrichr library GO Biological Process AutoRIF
Set type: genes linked to the term through PubMed papers that mention both

Genes (64):
snb-1, ser-7, eat-6, snf-6, slo-1, cha-1, ric-8, unc-104, zag-1, unc-41, unc-50, deg-1, snt-1, emb-27, unc-13, bath-42, unc-37, sgk-1, unc-3, stl-1, gpb-2, unc-4, flp-17, F46C5.9, unc-9,
slt-1, ykt-6, egl-21, glrx-21, flp-21, daf-16, bec-1, ric-3, flp-2, egl-17, mec-4, unc-63, dbl-1, cul-3, deg-3, lgg-1, flp-5, flp-10, oig-4, lev-9, lev-10, sup-1, nsf-1, pde-4, unc-6,
ceh-28, gar-3, unc-18, bas-1, unc-11, unc-1, unc-51, unc-47, abts-1, egl-3, rab-3, fat-3, egl-6, des-2

Set: acetylcholine transport (GO:0015870)
